# MP:0002424 abnormal reticulocyte morphology

Organism: Mus musculus
Source: Enrichr library MGI Mammalian Phenotype 2017
Set type: genes associated with a phenotype

Genes (10):
Sptb, Ulk1, Blm, Il2, Slc7a1, E2f4, Foxp3, Trf, Steap3, Bnip3l
